Organism: Homo sapiens
Source: Orphanet rare diseases and associated genes

Associated genes (1):
- HBB (hemoglobin subunit beta): disease-causing germline mutation(s), PMID:20301551 PMID:24361300

Disease: Sickle cell anemia
A severe form of sickle cell disease (SCD) characterized by homozygosity for the sickle hemoglobin (HbS) gene and which acutely manifests with severe anemia, susceptibility to severe bacterial infections, and ischemic vasoocclusive accidents (VOA). It is a red cell disease of genetic origin which manifests with hemolytic disease and loss of red cell deformability leading to other occlusive events.
Identifier: ORPHA:232
Parent terms: is a Rare disorder with a moyamoya angiopathy; is a Hematological disorder with renal involvement; is a Sickle cell disease; is a Rare hereditary disease with avascular necrosis
